Organism: Homo sapiens
Source: ChEA3 tissue library, pancreas
Content: genes co-expressed with the factor in samples of this tissue

Co-expressed genes (300):
TIMM8A, MRPL15, TIMM21, PAK1IP1, BRIX1, NIFK, MRPL18, MRPL47, TXNDC9, RPF2, TOMM5, MRPL58, RPP40, PSMA2, ITGB1BP1, SRSF7, MRPS22, RFC4, ACTL6A, BCCIP, SNRNP40, MIS18A, CYCS, MRPL19, PDCL3,
MRM2, STOML2, MALSU1, DCAF13, PDCD2L, TAF9, UTP18, CENPW, CCNE2, PNO1, NME1, SDHB, TFB2M, LYAR, GGCT, CHCHD4, LSM5, PSMA4, TRMT10C, PSMG1, UCHL5, AK6, ARL6IP6, SNRPC, RFESD,
GLRX3, PDZD11, SLC25A17, TMA16, MIX23, EXOSC3, NUDT1, PDCD5, PMS2P1, CDK7, NUP37, MRPS17, MTFR2, SETD9, RAN, PHB1, EEF1E1, HSPE1, TRMT61B, EIF4A3, FBXO5, TIMMDC1, RBFA, CACYBP, NUP35,
NIF3L1, POP4, TIMM17A, TIMCC, CHCHD3, COPS3, SDHD, ADPRM, CKS1B, MCTS1, KNSTRN, NUDCD1, RIDA, OIP5, ASF1A, C1QBP, MRPS7, CHAC2, PSMB7, CENPN, COQ3, TOMM22, UMPS, TPRKB, NOP58,
MAIP1, EBNA1BP2, PTTG1, PSMD11, PDE6D, GPN3, MRPL35, HYLS1, WDR53, COMMD2, LRR1, BAG2, FASTKD3, H2AZ1, NIP7, RUVBL1, PSMD4, UQCRFS1, BUB3, STRA13, ATP5MC1, KATNA1, DPM1, RFC5, MRPS9,
CDC123, AIMP2, ERCC8, HAT1, COQ2, MRPL13, VBP1, PPIH, MRPL36, SF3A3, PCLAF, ZC3HC1, HPRT1, PSMD14, RWDD4, TTC1, PPIA, APTX, MAD2L1, SLC25A5, MAD2L1BP, UBE2T, CHCHD6, TFB1M, FAM216A,
CCT5, HDDC2, TSEN15, PWP1, MRPL9, MRPS23, MRPL32, ECHDC1, PTRH2, TMEM14B, C6orf52, C5orf34, EIF2S1, COMMD10, CCNB1, ILF2, CCNH, DCTPP1, PBDC1, DNAJC8, PSMA1, TRMT11, RTN4IP1, CEP57L1, SFT2D1,
TEX30, EIF3M, CCT4, CENPA, SSB, SNRPG, PRIM1, RAE1, NPM1, SNRPD1, OSGEPL1, GTF3C6, MRPS24, CCDC28A-AS1, ADSL, ZWILCH, ANP32E, METTL4, LTV1, SNRPB2, FARSB, GLA, AC006011.4, NDC80, ZCCHC9,
PARL, MRPL3, NXT1, SNRPE, DAP3, SPDL1, UQCRH, PCNA, POLE3, MPHOSPH6, SUV39H2, ZC3H15, CCT6A, NOP16, CETN3, CH17-270A2.2, COPS8, TCP1, CKS2, NHP2, L3HYPDH, RPA3, SF3B6, CCNB2, CENPQ,
C2orf76, PIMREG, PCGF6, HAUS1, ZUP1, KPNA2, NUDT19, PFDN1, MRPS35, APOO, HUS1, COPS5, PEX3, BTF3, ATP5PO, PSMA5, PCOLCE2, RAD54B, TIPIN, TATDN1, LIN9, GLMN, VTA1, PIGX, DCUN1D5,
SGO1, PBK, CABYR, COXFA4, RPL26L1, RNASEH2A, HENMT1, NME2, RABEPK, EIF3I, BIRC5, NDUFA10, NEK2, PRMT3, ORC3, ATP1B3, RDM1, MRPL37, SPIN2B, SNRNP25, TIMM23, CCDC51, CEP20, MED7, XTBD1,
SLBP, UBE2L3, CHORDC1, TBP, BLVRA, PSMA7, DBF4, NOL11, MRPL1, POC5, NDUFAF4, ATP5MC3, PSMB1, MRPS30, EEF1AKMT2, AASDHPPT, TRMT5, MDH1, TBCE, CNOT9, CUTC, GRPEL1, EIF2S2, SSBP1, RAD1

Transcription factor: MTERF3 (mitochondrial transcription termination factor 3)
